Organism: Homo sapiens
Source: MSigDB 2026.2.Hs, GO cellular component

Members (275):
PRAMEF14, DCAF12L1, GAN, FBXO48, DCAF4, DCAF17, PRAMEF27, FZR1, ASB7, FBXW11, WDR77, KCTD2, ANAPC10, FBXO10, KLHL14, ANAPC1, FBXO7, FBH1, KLHL29, FBXL12, DEPDC5, BUB1B, FBXL3, KLHL41, FBXO21,
KLHDC2, AMBRA1, KLHL6, TMEM183A, KLHL22, DCAF8L1, KLHL42, PRAMEF6, FBXL2, KLHL11, KLHL9, FBXO43, ANAPC11, KLHDC10, IVNS1ABP, KLHL31, WDTC1, APPBP2, ANAPC4, PDCD6, FEM1A, KLHL2, KLHL12, KLHL3, SOCS7,
FBXO6, ARIH1, UBE2C, FBXO11, PRAME, FBXL13, ZER1, ZSWIM4, KLHL17, FBXO22, KLHL40, FBXO31, ZSWIM6, KLHL7, CKS2, PRAMEF12, SPSB3, RHOBTB2, RNF7, KBTBD3, PRAMEF7, SPOP, PRAMEF33, DDB2, ZSWIM8,
FBXL15, KLHL10, CDC27, FBXO16, FBXL8, TRIM21, FBXO24, FBXL14, KLHDC3, ASB9, FBXL20, CDKN1B, RAB40C, VHL, ZYG11B, FBXO42, DCAF5, RAB40A, ASB11, KCTD10, ANAPC5, ELOC, CACYBP, BTRC, FBXO39,
PRAMEF8, LRRC75A, FBXO47, DCAF8L2, DCAF7, COP1, KLHDC1, CKS1B, TNFAIP1, DCAF15, DET1, PRAMEF17, COMMD1, KLHL25, CUL2, FEM1C, FBXO28, KBTBD4, GLMN, KCTD5, KLHL5, KLHL1, PRAMEF1, KLHL35, CUL4A,
CUL7, FBXO46, ARMC5, ENC1, ANAPC16, FBXW5, FBXO32, FBXW2, KLHL13, DMAC2, DCAF12L2, KEAP1, SOCS2, MAD2L2, FBXW8, ERCC8, DCAF8, SKP2, KBTBD12, ASB18, FBXO5, FBXO45, ZYG11A, SPSB2, FBXO27,
FBXO15, KCTD17, SPSB4, ELOB, ASB15, FBXO4, CUL9, DCAF13, CDC16, PRAMEF19, FBXL7, KLHL20, FBXW10, KLHL4, DTL, FBXO25, FBXO38, KBTBD7, KLHL21, PCMTD1, FBXO41, ANAPC13, FBXO17, PRAMEF25, PRAMEF5,
DCAF6, CDC20B, KLHL15, PRAMEF18, CCIN, PHIP, DCAF1, PRAMEF10, KLHL28, ANKRD9, CDC26, KLHL30, FBXO40, FBXO33, KLHL26, CAND1, FBXL17, FBXW4, IPP, KLHL32, NCCRP1, FBXL21P, ANAPC7, FBXL19, CDC23,
KDM2B, CRBN, ARIH2, PRAMEF11, DCAF12, ASB4, DCAF4L2, KBTBD6, CUL4B, PRAMEF4, AMN1, PRAMEF26, CDC20, FBXL4, FBXO44, FBXO9, PEF1, FBXW7, ZSWIM5, LRR1, FBXO34, FBXL6, CCNF, PRAMEF20, DCAF11,
FBXO8, DCAF16, PRAMEF9, ASB16, CUL5, PRAMEF2, FEM1B, ANAPC15, KLHL34, FBXO2, KBTBD2, LMO7, SPOPL, KLHL8, KLHL24, SKP1, DCAF4L1, PRAMEF15, RBX1, DCAF10, USP47, KBTBD8, DDB1, KLHL23, LRRC58,
FBXL5, FBXW12, FBXO36, KLHL18, LZTR1, CUL3, KBTBD13, DDA1, FBXL16, ANAPC2, TMEM183BP, TSPAN17, KLHL38, UBE2S, FBXO3, SPSB1, PRAMEF22, PRAMEF13, CUL1, KCTD13, FBXO30, TRPC4AP, KLHL36, LRRC41, FBXW9

Set: GOCC_CULLIN_RING_UBIQUITIN_LIGASE_COMPLEX
cullin-RING ubiquitin ligase complex
Exact source: GO:0031461
